cell-cell adhesion mediated by integrin
Macaca mulatta, Gene Ontology annotations

The attachment of one cell to another cell via an integrin, a heterodimeric adhesion receptor formed by the non-covalent association of particular alpha and beta subunits.

Identifier: GO:0033631
Synonyms: cell-cell adhesion mediated by integrin complex
Parent terms: is a cell adhesion mediated by integrin; is a cell-cell adhesion
Aspect: biological process
Evidence codes: IEA electronic annotation

Genes annotated directly: involved in, IEA (17):
ICAM4 ITGAL ITGA2B ICAM3 PLPP3 VCAM1 ITGAM RAVER1 ITGAD LOC717486 ITGB3 ICAM5 ITGB2 ITGA4 ADAM9 ICAM1 ITGB1
